Organism: Homo sapiens
Source: miEAA, GO Annotations indirect mature

microRNAs (186):
hsa-miR-103a-3p, hsa-miR-107, hsa-miR-10a-5p, hsa-miR-1224-5p, hsa-miR-125a-3p, hsa-miR-125a-5p, hsa-miR-125b-5p, hsa-miR-1267, hsa-miR-1288-5p, hsa-miR-129-5p, hsa-miR-1295b-3p, hsa-miR-1304-5p, hsa-miR-130b-5p, hsa-miR-132-3p, hsa-miR-150-5p, hsa-miR-153-5p, hsa-miR-155-5p, hsa-miR-15a-3p, hsa-miR-17-5p, hsa-miR-183-5p, hsa-miR-185-3p, hsa-miR-186-3p, hsa-miR-188-5p, hsa-miR-18a-3p, hsa-miR-1915-5p,
hsa-miR-192-5p, hsa-miR-197-3p, hsa-miR-203b-3p, hsa-miR-215-5p, hsa-miR-216a-5p, hsa-miR-216b-5p, hsa-miR-218-2-3p, hsa-miR-218-5p, hsa-miR-224-3p, hsa-miR-2276-3p, hsa-miR-26a-1-3p, hsa-miR-26a-2-3p, hsa-miR-302b-5p, hsa-miR-302d-5p, hsa-miR-30a-5p, hsa-miR-30b-5p, hsa-miR-30c-5p, hsa-miR-30d-5p, hsa-miR-30e-5p, hsa-miR-3121-3p, hsa-miR-3133, hsa-miR-3150b-3p, hsa-miR-3152-3p, hsa-miR-3157-3p, hsa-miR-3164,
hsa-miR-3183, hsa-miR-33a-3p, hsa-miR-340-3p, hsa-miR-345-3p, hsa-miR-34c-5p, hsa-miR-3646, hsa-miR-367-5p, hsa-miR-3675-5p, hsa-miR-3677-5p, hsa-miR-378a-5p, hsa-miR-3915, hsa-miR-3926, hsa-miR-3934-5p, hsa-miR-421, hsa-miR-425-5p, hsa-miR-4283, hsa-miR-4305, hsa-miR-431-5p, hsa-miR-4312, hsa-miR-4319, hsa-miR-4326, hsa-miR-4421, hsa-miR-4489, hsa-miR-4517, hsa-miR-4527,
hsa-miR-4635, hsa-miR-4656, hsa-miR-4670-3p, hsa-miR-4680-5p, hsa-miR-4689, hsa-miR-4694-3p, hsa-miR-4717-5p, hsa-miR-4723-3p, hsa-miR-4732-3p, hsa-miR-4753-3p, hsa-miR-4757-5p, hsa-miR-4762-5p, hsa-miR-4766-3p, hsa-miR-4772-3p, hsa-miR-4777-5p, hsa-miR-4784, hsa-miR-4793-5p, hsa-miR-4796-3p, hsa-miR-506-5p, hsa-miR-513c-5p, hsa-miR-514b-5p, hsa-miR-5186, hsa-miR-518a-5p, hsa-miR-518d-5p, hsa-miR-518e-5p,
hsa-miR-518f-5p, hsa-miR-519a-5p, hsa-miR-519b-5p, hsa-miR-519c-5p, hsa-miR-520c-5p, hsa-miR-520g-3p, hsa-miR-520h, hsa-miR-522-3p, hsa-miR-522-5p, hsa-miR-523-5p, hsa-miR-526a-5p, hsa-miR-526b-5p, hsa-miR-527, hsa-miR-545-3p, hsa-miR-548as-3p, hsa-miR-548av-3p, hsa-miR-548b-3p, hsa-miR-548c-3p, hsa-miR-548g-3p, hsa-miR-548q, hsa-miR-548s, hsa-miR-548u, hsa-miR-549a-3p, hsa-miR-553, hsa-miR-5583-3p,
hsa-miR-5584-5p, hsa-miR-5699-3p, hsa-miR-5701, hsa-miR-5704, hsa-miR-574-5p, hsa-miR-578, hsa-miR-584-5p, hsa-miR-6079, hsa-miR-615-3p, hsa-miR-627-3p, hsa-miR-628-5p, hsa-miR-630, hsa-miR-640, hsa-miR-6503-5p, hsa-miR-670-5p, hsa-miR-671-5p, hsa-miR-6731-3p, hsa-miR-6741-5p, hsa-miR-6744-3p, hsa-miR-6750-5p, hsa-miR-6769b-3p, hsa-miR-6780a-3p, hsa-miR-6790-3p, hsa-miR-6814-5p, hsa-miR-6817-3p,
hsa-miR-6820-3p, hsa-miR-6821-3p, hsa-miR-6822-5p, hsa-miR-6828-5p, hsa-miR-6858-5p, hsa-miR-6866-3p, hsa-miR-6867-5p, hsa-miR-6869-5p, hsa-miR-6873-3p, hsa-miR-6878-3p, hsa-miR-6881-3p, hsa-miR-6886-3p, hsa-miR-6888-5p, hsa-miR-7110-3p, hsa-miR-7111-3p, hsa-miR-7158-3p, hsa-miR-7161-5p, hsa-miR-744-5p, hsa-miR-758-5p, hsa-miR-764, hsa-miR-769-5p, hsa-miR-7705, hsa-miR-7855-5p, hsa-miR-8055, hsa-miR-8063,
hsa-miR-8081, hsa-miR-8087, hsa-miR-874-3p, hsa-miR-889-3p, hsa-miR-892c-5p, hsa-miR-92a-1-5p, hsa-miR-938, hsa-miR-9500, hsa-miR-96-3p, hsa-miR-99a-5p, hsa-miR-99b-3p

microRNA set: response to lead ion (GO:0010288)
